Organism: Homo sapiens
Source: Enrichr library CellMarker Augmented 2021
Set type: marker genes of a cell type
Resource: http://biocc.hrbmu.edu.cn/CellMarker/

Genes (11):
- PODXL (podocalyxin like)
- ZFP42 (ZFP42 zinc finger protein)
- FUT4 (fucosyltransferase 4)
- LIN28A (lin-28 RNA binding posttranscriptional regulator A)
- CHST10 (carbohydrate sulfotransferase 10)
- NGFR (nerve growth factor receptor)
- TERT (telomerase reverse transcriptase)
- NANOG (Nanog homeobox)
- POU5F1 (POU class 5 homeobox 1)
- LEFTY2 (left-right determination factor 2)
- SOX2 (SRY-box transcription factor 2)

Set: Embryonic Stem cell:Embryo
